Relations of Homo sapiens RPS21 in curated interaction databases, through Pathway Commons

RPS21 interacts with AAR2 (BioGRID) [PMID 28515276]; ABL1 (IntAct/BioGRID) [PMID 25852190]; ACE2 (BioGRID) [PMID 36057605]; ADRM1 (BioGRID) [PMID 22863883]; ANLN (BioGRID) [PMID 31586073]; ANXA11 (BioGRID) [PMID 22939629]; APP (BioGRID) [PMID 21832049]; AR (BioGRID) [PMID 28611094]; ARIH2 (BioGRID) [PMID 31253590]; ATG13 (BioGRID) [PMID 35271311]; ATP5IF1 (BioGRID) [PMID 24981860]; ATP5ME (BioGRID) [PMID 22939629]; BAP1 (BioGRID) [PMID 35446349]; BYSL (BioGRID) [PMID 35271311]; CA2 (BioGRID) [PMID 24981860]; CAND1 (IntAct/BioGRID) [PMID 21145461]; CAPRIN1 (BioGRID) [PMID 35271311]; CAPZB (BioGRID) [PMID 35271311]; CCDC68 (BioGRID) [PMID 22939629]; CCNF (BioGRID) [PMID 36114006]; CDC42 (BioGRID) [PMID 31478661]; CDK2 (BioGRID) [PMID 21319273]; CFTR (IntAct) [PMID 31324722]; CHMP4C (BioGRID) [PMID 31586073]; CIAO1 (BioGRID) [PMID 37689310].
RPS21 interacts with CIT (BioGRID) [PMID 31586073]; CLCA2 (BioGRID) [PMID 26344197]; CLEC16A (BioGRID) [PMID 36538041]; CLNS1A (BioGRID) [PMID 22939629]; COPS5 (IntAct/BioGRID) [PMID 21145461]; CSNK1E (BioGRID) [PMID 24981860]; CSNK2A1 (BioGRID) [PMID 35271311]; CTBP1 (IntAct) [PMID 31041561]; CTCF (BioGRID) [PMID 35271311]; CTTN (BioGRID) [PMID 24981860]; CUL1 (IntAct/BioGRID) [PMID 21145461]; CUL3 (IntAct/BioGRID) [PMID 21145461, 35563538]; CYLD (BioGRID) [PMID 27591049]; DDRGK1 (BioGRID) [PMID 32807901]; DDX3X (BioGRID) [PMID 35831314]; DDX6 (BioGRID) [PMID 35271311]; DNAJC2 (BioGRID) [PMID 35271311]; DNAJC8 (BioGRID) [PMID 33957083]; DOK2 (IntAct/BioGRID) [PMID 31980649]; DOT1L (BioGRID) [PMID 35850772]; DRG1 (BioGRID) [PMID 35271311]; DYNLL1 (BioGRID) [PMID 22863883]; ECT2 (BioGRID) [PMID 31586073]; EFTUD2 (BioGRID) [PMID 28515276]; EIF2S3 (BioGRID) [PMID 35271311].
RPS21 interacts with EIF3B (BioGRID) [PMID 35271311]; EIF3E (IntAct/BioGRID) [PMID 26496610]; EIF4ENIF1 (BioGRID) [PMID 34133714]; EIF5 (BioGRID) [PMID 35271311]; ELOA (BioGRID) [PMID 24981860]; ENY2 (BioGRID) [PMID 35271311]; EPB41 (IntAct) [PMID 17353931]; ESR1 (IntAct/BioGRID) [PMID 31527615]; ESR2 (BioGRID) [PMID 29509190]; EZH2 (BioGRID) [PMID 36517590]; FAU (IntAct) [PMID 25901680, 29143818]; FHL5 (IntAct/BioGRID) [PMID 32296183]; FN1 (BioGRID) [PMID 19738201]; FOXA1 (BioGRID) [PMID 30572598]; FXR2 (IntAct/BioGRID) [PMID 24981860]; FZR1 (BioGRID) [PMID 33306668]; G3BP1 (BioGRID) [PMID 35271311]; G3BP2 (BioGRID) [PMID 35271311]; GSPT1 (BioGRID) [PMID 35271311]; H3C1 (BioGRID) [PMID 26527279]; H3C10 (BioGRID) [PMID 26527279]; H3C11 (BioGRID) [PMID 26527279]; H3C12 (BioGRID) [PMID 26527279]; H3C2 (BioGRID) [PMID 26527279]; H3C3 (BioGRID) [PMID 26527279].
RPS21 interacts with H3C4 (BioGRID) [PMID 26527279]; H3C6 (BioGRID) [PMID 26527279]; H3C7 (BioGRID) [PMID 26527279]; H3C8 (BioGRID) [PMID 26527279]; HEXIM1 (BioGRID) [PMID 29845934]; HLA-B (IntAct) [PMID 17353931]; HMGB2 (BioGRID) [PMID 35271311]; HNF4A (BIND) [PMID 14988562]; HNRNPA1 (BioGRID) [PMID 22939629]; HNRNPM (BioGRID) [PMID 22939629]; HNRNPU (IntAct/BioGRID) [PMID 26496610]; HSPA1A (BioGRID) [PMID 32687490]; HSPA1B (BioGRID) [PMID 32687490]; HSPA7 (BioGRID) [PMID 32687490]; ILF3 (BioGRID) [PMID 35271311]; INS (BioGRID) [PMID 32457219]; ITFG1 (BioGRID) [PMID 25437307]; ITGA4 (BioGRID) [PMID 22623428]; KARS1 (BioGRID) [PMID 24981860]; LARP4 (BioGRID) [PMID 35831314]; LARP7 (BioGRID) [PMID 26725010, 29845934]; LBP (HPRD) [PMID 10079194]; LRPAP1 (BioGRID) [PMID 24981860]; LRRC59 (BioGRID) [PMID 32788342]; LRRK2 (IntAct/BioGRID) [PMID 31046837].
RPS21 interacts with LYAR (BioGRID) [PMID 24981860]; MAFB (BioGRID) [PMID 31822558]; MAP2K3 (IntAct/BioGRID) [PMID 31980649]; MAPT (IntAct) [PMID 35063084]; MAST1 (IntAct/BioGRID) [PMID 32707033]; MAST3 (IntAct/BioGRID) [PMID 25852190]; MAX (BIND) [PMID 12808131]; MCTS1 (BioGRID) [PMID 35831314]; MEN1 (BioGRID) [PMID 35850772]; MEPCE (BioGRID) [PMID 29845934]; METAP2 (BioGRID) [PMID 35271311]; MRPS21 (BioGRID) [PMID 22939629]; MTHFD1 (BioGRID) [PMID 22863883]; MYC (BIND/IntAct/BioGRID) [PMID 12808131, 21150319, 35013218, 36424410]; MYCN (BioGRID) [PMID 35013218]; NAA40 (BioGRID) [PMID 33916271]; NACA2 (BioGRID) [PMID 22939629]; NCAPH (BioGRID) [PMID 35271311]; NEK4 (IntAct/BioGRID) [PMID 25798074]; NME2P1 (BioGRID) [PMID 33961781]; NPM1 (IntAct/BioGRID) [PMID 26496610, 35271311]; NUDCD2 (BioGRID) [PMID 22939629]; PABPC1 (BioGRID) [PMID 22939629]; PAK4 (IntAct) [PMID 29100370]; PHF6 (BioGRID) [PMID 24981860].
RPS21 interacts with PIH1D1 (BioGRID) [PMID 28515276]; PIP4K2A (BioGRID) [PMID 24981860]; PIP4K2C (BioGRID) [PMID 24981860]; PLEKHF2 (IntAct/BioGRID) [PMID 32296183]; PPP1CC (BioGRID) [PMID 30344098]; PPP2R5C (BioGRID) [PMID 35831314]; PRKD1 (IntAct/BioGRID) [PMID 31980649]; PRKN (BioGRID) [PMID 35256949]; PRPF8 (BioGRID) [PMID 28515276]; PSMC1 (BioGRID) [PMID 22863883]; PSMC2 (BioGRID) [PMID 22863883]; PSMC6 (BioGRID) [PMID 22863883]; PSMD1 (BioGRID) [PMID 22863883]; PSMD11 (BioGRID) [PMID 22863883]; PSMD13 (BioGRID) [PMID 22863883]; PSMD2 (BioGRID) [PMID 22863883]; PSMD3 (BioGRID) [PMID 22863883]; PSMD8 (BioGRID) [PMID 22863883]; PSPC1 (BioGRID) [PMID 35271311]; RACK1 (IntAct/BioGRID) [PMID 22863883, 25901680, 29143818, 35271311]; RAD21 (IntAct/BioGRID) [PMID 26496610]; RAD23B (BioGRID) [PMID 22939629]; RAF1 (IntAct) [PMID 37045861]; RARA (BioGRID) [PMID 26496610, 35271311]; RBM42 (BioGRID) [PMID 35271311].
RPS21 interacts with RBM8A (BioGRID) [PMID 35271311]; RC3H1 (BioGRID) [PMID 30209976]; RC3H2 (BioGRID) [PMID 30209976]; RCHY1 (BioGRID) [PMID 34091597]; RECQL4 (BioGRID) [PMID 29229926]; RIGI (BioGRID) [PMID 32513696]; RIN3 (BioGRID) [PMID 32552912]; RIOK3 (BioGRID) [PMID 35271311]; RIPK1 (IntAct/BioGRID) [PMID 31980649]; RPL10 (IntAct/BioGRID) [PMID 22939629, 26496610]; RPL10A (IntAct/BioGRID) [PMID 22939629, 25901680, 29143818]; RPL10L (IntAct/BioGRID) [PMID 22939629, 25901680, 29143818]; RPL11 (IntAct/BioGRID) [PMID 22939629, 25901680, 29143818, 35271311]; RPL12 (BioGRID) [PMID 22939629]; RPL13 (IntAct/BioGRID) [PMID 22939629, 25901680, 29143818]; RPL13A (IntAct) [PMID 25901680, 29143818]; RPL14 (IntAct/BioGRID) [PMID 22939629, 25901680, 29143818]; RPL15 (IntAct/BioGRID) [PMID 22939629, 25901680, 29143818]; RPL17 (IntAct/BioGRID) [PMID 22939629, 25901680, 29143818]; RPL18 (IntAct/BioGRID) [PMID 22939629, 25901680, 29143818]; RPL18A (IntAct/BioGRID) [PMID 22939629, 25901680, 29143818]; RPL19 (IntAct/BioGRID) [PMID 22939629, 25901680, 29143818, 35271311]; RPL21 (IntAct/BioGRID) [PMID 22939629, 25901680, 29143818]; RPL22 (IntAct/BioGRID) [PMID 22939629, 25901680, 29143818]; RPL23 (IntAct/BioGRID) [PMID 22939629, 25901680, 26344197, 29143818].
RPS21 interacts with RPL23A (IntAct/BioGRID) [PMID 22939629, 25901680, 29143818]; RPL24 (IntAct/BioGRID) [PMID 22939629, 25901680, 29143818]; RPL26 (IntAct) [PMID 25901680, 29143818]; RPL27 (IntAct/BioGRID) [PMID 22939629, 25901680, 29143818]; RPL27A (IntAct) [PMID 25901680, 29143818]; RPL28 (IntAct) [PMID 25901680, 29143818]; RPL29 (IntAct) [PMID 25901680, 29143818]; RPL3 (IntAct) [PMID 25901680, 29143818]; RPL30 (IntAct/BioGRID) [PMID 22939629, 25901680, 29143818]; RPL31 (IntAct/BioGRID) [PMID 22939629, 25901680, 29143818]; RPL32 (IntAct) [PMID 25901680, 29143818]; RPL34 (IntAct/BioGRID) [PMID 25901680, 26344197, 29143818]; RPL35 (IntAct) [PMID 25901680, 29143818]; RPL35A (IntAct) [PMID 25901680, 29143818]; RPL36 (IntAct) [PMID 25901680, 29143818]; RPL36A (IntAct) [PMID 25901680, 29143818]; RPL37 (IntAct) [PMID 25901680, 29143818]; RPL37A (IntAct/BioGRID) [PMID 22939629, 25901680, 29143818]; RPL38 (IntAct) [PMID 25901680, 29143818]; RPL39 (IntAct) [PMID 25901680, 29143818]; RPL4 (IntAct/BioGRID) [PMID 22939629, 25901680, 29143818, 35271311]; RPL41 (IntAct) [PMID 25901680, 29143818]; RPL5 (IntAct/BioGRID) [PMID 22939629, 25901680, 29143818, 35271311]; RPL6 (IntAct/BioGRID) [PMID 22939629, 25901680, 29143818]; RPL7 (IntAct/BioGRID) [PMID 22939629, 25901680, 29143818].
RPS21 interacts with RPL7A (IntAct/BioGRID) [PMID 22939629, 25901680, 29143818]; RPL8 (IntAct) [PMID 25901680, 29143818]; RPL9 (IntAct/BioGRID) [PMID 22939629, 25901680, 29143818]; RPL9P7 (IntAct/BioGRID) [PMID 22939629, 25901680, 29143818]; RPL9P8 (IntAct/BioGRID) [PMID 22939629, 25901680, 29143818]; RPLP0 (BioGRID) [PMID 22939629]; RPLP0P6 (BioGRID) [PMID 22939629]; RPLP1 (BioGRID) [PMID 22939629]; RPLP2 (BioGRID) [PMID 22939629]; RPN2 (BioGRID) [PMID 36168628]; RPS10 (IntAct/BioGRID) [PMID 22863883, 25901680, 29143818, 35831314]; RPS11 (IntAct/BioGRID) [PMID 20951136, 22939629, 25901680, 29143818, 35271311]; RPS12 (IntAct/BioGRID) [PMID 20951136, 22939629, 29143818, 35831314]; RPS13 (IntAct/BioGRID) [PMID 22863883, 22939629, 25901680, 29143818]; RPS14 (IntAct/BioGRID) [PMID 20951136, 25901680, 29143818, 35831314]; RPS15 (IntAct) [PMID 25901680, 29143818]; RPS15A (IntAct/BioGRID) [PMID 22863883, 22939629, 25901680, 29143818, 35831314]; RPS16 (IntAct/BioGRID) [PMID 20951136, 22863883, 22939629, 25901680, 29143818, 35271311]; RPS17 (IntAct/BioGRID) [PMID 20951136, 22939629, 25901680, 29143818]; RPS18 (IntAct/BioGRID) [PMID 22863883, 25901680, 29143818]; RPS19 (IntAct/BioGRID) [PMID 20951136, 22939629, 25901680, 29143818, 33961781, 35831314]; RPS2 (IntAct/BioGRID) [PMID 22863883, 22939629, 25901680, 29143818, 35831314]; RPS20 (IntAct/BioGRID) [PMID 20951136, 22939629, 25901680, 29143818, 35831314]; RPS23 (IntAct/BioGRID) [PMID 22939629, 25901680, 29143818, 35831314]; RPS24 (IntAct/BioGRID) [PMID 22939629, 25901680, 29143818].
RPS21 interacts with RPS25 (IntAct/BioGRID) [PMID 20951136, 22939629, 25901680, 29143818, 35831314]; RPS26 (IntAct/BioGRID) [PMID 20951136, 22939629, 25901680, 29143818]; RPS27 (IntAct/BioGRID) [PMID 25901680, 29143818, 35831314]; RPS27A (IntAct/BioGRID) [PMID 22939629, 25901680, 29143818]; RPS27L (BioGRID) [PMID 22863883, 22939629]; RPS28 (IntAct/BioGRID) [PMID 20951136, 22863883, 22939629, 25901680, 29143818, 35831314]; RPS29 (IntAct/BioGRID) [PMID 20951136, 22939629, 25901680, 29143818]; RPS3 (IntAct/BioGRID) [PMID 22863883, 22939629, 25901680, 29143818, 35831314]; RPS3A (IntAct/BioGRID) [PMID 22863883, 22939629, 25901680, 29143818, 35831314]; RPS4X (IntAct/BioGRID) [PMID 6188845, 22863883, 22939629, 25901680, 29143818]; RPS5 (IntAct/BioGRID) [PMID 22863883, 22939629, 25901680, 29143818]; RPS6 (IntAct/BioGRID) [PMID 22939629, 25901680, 29143818, 35831314]; RPS7 (IntAct/BioGRID) [PMID 22939629, 25901680, 29143818, 35831314]; RPS8 (IntAct/BioGRID) [PMID 22863883, 22939629, 25901680, 29143818]; RPS9 (IntAct/BioGRID) [PMID 22863883, 25901680, 29143818]; RPSA (IntAct/BioGRID/HPRD) [PMID 10079194, 16169070, 22863883, 22939629, 25901680, 26186194 and 4 more]; RPSA2 (BioGRID) [PMID 33961781]; SEC61B (BioGRID) [PMID 35271311]; SFN (BioGRID) [PMID 17361185]; SLC25A5 (BioGRID) [PMID 22939629]; SLFN11 (BioGRID) [PMID 33536335]; SLIT2 (BioGRID) [PMID 24981860]; SNRNP70 (BioGRID) [PMID 29802200]; SOX2 (BioGRID) [PMID 34732716]; SPOUT1 (BioGRID) [PMID 24981860].
RPS21 interacts with SRP19 (BioGRID) [PMID 35271311]; SRP68 (BioGRID) [PMID 35271311]; SRP72 (BioGRID) [PMID 35271311]; SRP9 (BioGRID) [PMID 35271311]; SYNCRIP (BioGRID) [PMID 22863883]; TACO1 (BioGRID) [PMID 24981860]; TAF1 (BIND) [PMID 12808131]; TES (BioGRID) [PMID 28378594]; THOC2 (IntAct/BioGRID) [PMID 26496610]; TLE2 (BioGRID) [PMID 37689310]; TMA16 (BioGRID) [PMID 24981860]; TMLHE (BioGRID) [PMID 24981860]; TOP2A (BioGRID) [PMID 35271311]; TP53BP1 (IntAct/BioGRID) [PMID 24981860]; TRIM31 (BioGRID) [PMID 34650049]; TRIM67 (BioGRID) [PMID 36215168]; TRIP4 (BioGRID) [PMID 27684187]; TSR1 (BioGRID) [PMID 35271311]; UBA52 (IntAct/BioGRID) [PMID 22939629, 25901680, 29143818]; UBB (BioGRID) [PMID 22939629]; UBC (BioGRID) [PMID 22939629]; UBE2M (BioGRID) [PMID 28581483]; UBE2V2 (BioGRID) [PMID 22939629]; UBL4A (BioGRID) [PMID 23246001]; UCHL5 (BioGRID) [PMID 22863883].
RPS21 interacts with UFL1 (BioGRID) [PMID 32807901]; VCAM1 (IntAct/BioGRID) [PMID 19738201, 22623428]; VCL (BIND) [PMID 15163412]; WWP2 (BioGRID) [PMID 31048545]; YTHDF3 (BioGRID) [PMID 34133714]; ZDHHC5 (IntAct) [PMID 31402609]; ZNF76 (IntAct/BioGRID) [PMID 32296183]; ZRANB1 (BioGRID) [PMID 35944360]; ZUP1 (IntAct/BioGRID) [PMID 25416956].
RPS21 is in a complex with FAU (IntAct/CORUM) [PMID 14681386, 14681455, 15883184, 25901680, 30075139]; RACK1 (IntAct) [PMID 14681455, 25901680, 30075139]; RNA18S5 (IntAct) [PMID 14681455, 25901680, 30075139]; RPL10 (CORUM) [PMID 14681386]; RPL10A (CORUM) [PMID 14681386]; RPL11 (CORUM) [PMID 14681386]; RPL12 (CORUM) [PMID 14681386]; RPL13 (CORUM) [PMID 14681386]; RPL13A (CORUM) [PMID 14681386]; RPL14 (CORUM) [PMID 14681386]; RPL15 (CORUM) [PMID 14681386]; RPL17 (CORUM) [PMID 14681386]; RPL18 (CORUM) [PMID 14681386]; RPL18A (CORUM) [PMID 14681386]; RPL19 (CORUM) [PMID 14681386]; RPL21 (CORUM) [PMID 14681386]; RPL22 (CORUM) [PMID 14681386]; RPL23 (CORUM) [PMID 14681386]; RPL23A (CORUM) [PMID 14681386]; RPL24 (CORUM) [PMID 14681386]; RPL26 (CORUM) [PMID 14681386]; RPL27 (CORUM) [PMID 14681386]; RPL27A (CORUM) [PMID 14681386]; RPL28 (CORUM) [PMID 14681386]; RPL29 (CORUM) [PMID 14681386].
RPS21 is in a complex with RPL3 (CORUM) [PMID 14681386]; RPL30 (CORUM) [PMID 14681386]; RPL31 (CORUM) [PMID 14681386]; RPL32 (CORUM) [PMID 14681386]; RPL34 (CORUM) [PMID 14681386]; RPL35 (CORUM) [PMID 14681386]; RPL35A (CORUM) [PMID 14681386]; RPL36 (CORUM) [PMID 14681386]; RPL36A (CORUM) [PMID 14681386]; RPL37 (CORUM) [PMID 14681386]; RPL37A (CORUM) [PMID 14681386]; RPL38 (CORUM) [PMID 14681386]; RPL39 (CORUM) [PMID 14681386]; RPL4 (CORUM) [PMID 14681386]; RPL41 (CORUM) [PMID 14681386]; RPL5 (CORUM) [PMID 14681386]; RPL6 (CORUM) [PMID 14681386]; RPL7 (CORUM) [PMID 14681386]; RPL7A (CORUM) [PMID 14681386]; RPL8 (CORUM) [PMID 14681386]; RPL9 (CORUM) [PMID 14681386]; RPL9P7 (CORUM) [PMID 14681386]; RPL9P8 (CORUM) [PMID 14681386]; RPLP0 (CORUM) [PMID 14681386]; RPLP1 (CORUM) [PMID 14681386].
RPS21 is in a complex with RPLP2 (CORUM) [PMID 14681386]; RPS10 (IntAct/CORUM) [PMID 14681386, 14681455, 15883184, 25901680, 30075139]; RPS11 (IntAct/CORUM) [PMID 14681386, 14681455, 15883184, 25901680, 30075139]; RPS12 (IntAct/CORUM) [PMID 14681386, 14681455, 15883184, 25901680, 30075139]; RPS13 (IntAct/CORUM) [PMID 14681386, 14681455, 15883184, 25901680, 30075139]; RPS14 (IntAct/CORUM) [PMID 14681386, 14681455, 15883184, 25901680, 30075139]; RPS15 (IntAct/CORUM) [PMID 14681386, 14681455, 15883184, 25901680, 30075139]; RPS15A (IntAct/CORUM) [PMID 14681386, 14681455, 15883184, 25901680, 30075139]; RPS16 (IntAct/CORUM) [PMID 14681386, 14681455, 15883184, 25901680, 30075139]; RPS17 (IntAct/CORUM) [PMID 14681386, 14681455, 15883184, 25901680, 30075139]; RPS18 (IntAct/CORUM) [PMID 14681386, 14681455, 15883184, 25901680, 30075139]; RPS19 (IntAct/CORUM) [PMID 14681386, 14681455, 15883184, 25901680, 30075139]; RPS2 (IntAct/CORUM) [PMID 14681386, 14681455, 15883184, 25901680, 30075139]; RPS20 (IntAct/CORUM) [PMID 14681386, 14681455, 15883184, 25901680, 30075139]; RPS23 (IntAct/CORUM) [PMID 14681386, 14681455, 15883184, 25901680, 30075139]; RPS24 (IntAct/CORUM) [PMID 14681386, 14681455, 15883184, 25901680, 30075139]; RPS25 (IntAct/CORUM) [PMID 14681386, 14681455, 15883184, 25901680, 30075139]; RPS26 (IntAct/CORUM) [PMID 14681386, 14681455, 15883184, 25901680, 30075139]; RPS27 (CORUM) [PMID 14681386]; RPS27A (IntAct/CORUM) [PMID 14681386, 14681455, 15883184, 25901680, 30075139]; RPS28 (IntAct/CORUM) [PMID 14681386, 14681455, 15883184, 25901680, 30075139]; RPS29 (IntAct/CORUM) [PMID 14681386, 14681455, 15883184, 25901680, 30075139]; RPS3 (IntAct/CORUM) [PMID 14681386, 14681455, 15883184, 25901680, 30075139]; RPS3A (IntAct/CORUM) [PMID 14681386, 14681455, 15883184, 25901680, 30075139]; RPS4X (CORUM) [PMID 14681386, 15883184].
RPS21 is in a complex with RPS4Y1 (CORUM) [PMID 14681386]; RPS5 (IntAct/CORUM) [PMID 14681386, 14681455, 15883184, 25901680, 30075139]; RPS6 (IntAct/CORUM) [PMID 14681386, 14681455, 15883184, 25901680, 30075139]; RPS7 (IntAct/CORUM) [PMID 14681386, 14681455, 15883184, 25901680, 30075139]; RPS8 (IntAct/CORUM) [PMID 14681386, 14681455, 15883184, 25901680, 30075139]; RPS9 (IntAct/CORUM) [PMID 14681386, 14681455, 15883184, 25901680, 30075139]; RPSA (IntAct/CORUM) [PMID 14681386, 14681455, 15883184, 25901680, 30075139]; UBA52 (CORUM) [PMID 14681386].